Organism: Caenorhabditis elegans
Source: WormEnrichr library Phenotypes WormBase 2018
Set type: genes associated with a phenotype

Genes (11):
- egl-18 (Putative transcription factor egl-18)
- rac-3 (pseudo)
- hlh-1 (Myoblast determination protein 1 homolog)
- nmy-1 (Myosin-11)
- sqv-8 (Galactosylgalactosylxylosylprotein 3-beta-glucuronosyltransferase sqv-8)
- klp-20 (Kinesin-like protein klp-20)
- sqv-1 (UDP-glucuronate decarboxylase)
- cyn-4 (Peptidyl-prolyl cis-trans isomerase 4)
- spon-1 (Spondin-1)
- rac-2 (Ras-related protein rac-2)
- sqv-2 (Beta-1,3-galactosyltransferase sqv-2)

Gene set: lumpy WBPhenotype:0000406
